Organism: Xenopus tropicalis
Source: Alliance of Genome Resources disease annotations
Evidence codes: IEA electronic annotation

Associated genes (1):
- p2ry12 (purinergic receptor P2Y, G-protein coupled, 12): implicated via orthology, IEA based on P2RY12 (Hsa), P2ry12 (Mmu)

Disease: platelet-type bleeding disorder 8
A blood platelet disease characterized by mild to moderate mucocutaneous bleeding and absence of adenosine phosphate induced platelet aggregation that has material basis in homozygous or compound heterozygous mutation in the P2RY12 gene on chromosome 3q.
Identifier: DOID:0060692
Synonyms: ADP platelet receptor P2Y12 defect; BDPLT8; bleeding disorder due to P2RY12 defect; bleeding disorder, P2RY12; bleeding disorder, P2RY12-related; IMPAIRED ADP-INDUCED PLATELET AGGREGATION
Parent terms: is a autosomal recessive disease; is a blood platelet disease; is a Inherited Blood Coagulation Disease; is a Hemorrhage
